Disease: twin-to-twin transfusion syndrome
Species: Mus musculus
Database: Alliance of Genome Resources disease annotations
Description: A neonatal anemia that is characterized by an increased number of arteriovenous anastomoses deep in the placenta. These capillary connections occur in the cotyledon portion of the placenta. Unidirectional flow can occur in these arteriovenous anastomoses and result in shunting of blood towards one twin and away from the other when the arteriovenous anastomoses are unbalanced.
Identifier: DOID:13576
Synonyms: fetal blood loss from fetal hemorrhage into co-twin; fetal hemorrhage into co-twin; fetal transfusion syndrome; fetofetal transfusion; Fetofetal Transfusions; Fetofetal Transfusion Syndrome
Parent terms: is a neonatal anemia
Evidence codes: IEA electronic annotation

Associated genes (1):
- Alb (albumin): marker via orthology, IEA based on ALB (Hsa)
